Lysophosphatidic acid receptor 5 (LPAR5)
Therapeutic Target Database, literature-reported target

Gene: LPAR5
Synonyms: LPA-5; LPA receptor 5; GPR93; GPR92; G-protein coupled receptor 93; G-protein coupled receptor 92
Function: Receptor for lysophosphatidic acid (LPA), a mediator of diverse cellular activities.

Drugs by highest clinical status
Investigative: alkyl glycerol phosphate 18:1 (agonist); octyl thiophosphatidic acid (agonist); N-arachidonoylglycine (agonist); LPA (agonist)
